EPHA4
Homo sapiens, Enrichr library BioPlex 2017

Set type: proteins that physically interact with the named protein or belong to its complex
Resource: http://bioplex.hms.harvard.edu/

Genes (25):
- GBP5 (guanylate binding protein 5)
- UMPS (uridine monophosphate synthetase)
- KLRG2 (killer cell lectin like receptor G2)
- ARMC6 (armadillo repeat containing 6)
- RSPH14 (radial spoke head 14 homolog)
- OS9 (OS9 endoplasmic reticulum lectin)
- CYP1A2 (cytochrome P450 family 1 subfamily A member 2)
- TUBB2B (tubulin beta 2B class IIb)
- GPN3 (GPN-loop GTPase 3)
- CPA5 (carboxypeptidase A5)
- IARS2 (isoleucyl-tRNA synthetase 2, mitochondrial)
- TSPAN3 (tetraspanin 3)
- CEACAM21 (CEA cell adhesion molecule 21)
- RIPK3 (receptor interacting serine/threonine kinase 3)
- GNAZ (G protein subunit alpha z)
- FABP1 (fatty acid binding protein 1)
- EPHA7 (EPH receptor A7)
- TUBB (tubulin beta class I)
- MMP26 (matrix metallopeptidase 26)
- SIRAL1 (SIR2 antiphage like 1)
- SLC1A1 (solute carrier family 1 member 1)
- TBC1D22A (TBC1 domain family member 22A)
- EFNB3 (ephrin B3)
- HDAC10 (histone deacetylase 10)
- RFC4 (replication factor C subunit 4)
